Gene set: TG(20:4(5Z,8Z,11Z,14Z)/20:4(5Z,8Z,11Z,14Z)/22:5(7Z,10Z,13Z,16Z,19Z))
Species: Homo sapiens
Database: Harmonizome dataset HMDB Metabolites of Enzymes
Link: http://www.hmdb.ca/metabolites/HMDB54229
Set type: metabolite
Association: protein-metabolite associations by manual literature curation
Measurement: association by literature curation

Genes (34):
- PNPLA4 (patatin like domain 4, phospholipase and triacylglycerol lipase)
- APOA5 (apolipoprotein A5)
- MGLL (monoglyceride lipase)
- PNLIP (pancreatic lipase)
- APOA4 (apolipoprotein A4)
- LIPA (lipase A, lysosomal acid type)
- CPT2 (carnitine palmitoyltransferase 2)
- LIPC (lipase C, hepatic type)
- DGAT2 (diacylglycerol O-acyltransferase 2)
- LIPE (lipase E, hormone sensitive type)
- MTTP (microsomal triglyceride transfer protein)
- SLC27A1 (solute carrier family 27 member 1)
- CD36 (CD36 molecule (CD36 blood group))
- CETP (cholesteryl ester transfer protein)
- APOC3 (apolipoprotein C3)
- PNLIPRP1 (pancreatic lipase related protein 1)
- CEL (carboxyl ester lipase)
- DGAT1 (diacylglycerol O-acyltransferase 1)
- MOGAT3 (monoacylglycerol O-acyltransferase 3)
- APOA1 (apolipoprotein A1)
- PLB1 (phospholipase B1)
- PNPLA3 (patatin like domain 3, 1-acylglycerol-3-phosphate O-acyltransferase)
- CPT1A (carnitine palmitoyltransferase 1A)
- APOB (apolipoprotein B)
- CPT1B (carnitine palmitoyltransferase 1B)
- CES1 (carboxylesterase 1)
- APOE (apolipoprotein E)
- MOGAT2 (monoacylglycerol O-acyltransferase 2)
- MOGAT1 (monoacylglycerol O-acyltransferase 1)
- LIPG (lipase G, endothelial type)
- LPL (lipoprotein lipase)
- P4HB (prolyl 4-hydroxylase subunit beta)
- PNLIPRP2 (pancreatic lipase related protein 2 (gene/pseudogene))
- LIPF (lipase F, gastric type)
